Organism: Homo sapiens
Source: Human Phenotype Ontology gene annotations

Genes with this phenotype in their diseases (4):
- PTPN22 (protein tyrosine phosphatase non-receptor type 22): Giant cell arteritis (ORPHA:397, frequent)
- HLA-B (major histocompatibility complex, class I, B): Giant cell arteritis (ORPHA:397, frequent)
- P4HA2 (prolyl 4-hydroxylase subunit alpha 2): Giant cell arteritis (ORPHA:397, frequent)
- HLA-DRB1 (major histocompatibility complex, class II, DR beta 1): Giant cell arteritis (ORPHA:397, frequent)

Phenotype: Elevated circulating osteopontin concentration
The concentration of osteopontin in the blood circulation is above the upper limit of normal.
Identifier: HP:0033123
Synonyms: Elevated osteopontin concentration; Elevated osteopontin level; Elevated osteopontin level in blood; Increased osteopontin concentration; Increased osteopontin level; Increased osteopontin level in blood
Parent terms: is a Abnormal circulating protein concentration
